Disease: Drug-Induced Leukopenia
Species: Homo sapiens
Database: Rat Genome Database disease ontology annotations
Description: Leukopenia associated with chemotherapy or other drug treatment.
Identifier: DOID:9004289
Synonyms: chemotherapy-induced leukopenia; drug-induced leucopenia; drug-induced leukocytopenia
Parent terms: is a leukopenia
Child terms with annotated genes: Drug-Induced Agranulocytosis (26)
Evidence codes: IAGP association of genotype and phenotype

Genes annotated directly (4):
- CYP2C8 (cytochrome P450 family 2 subfamily C member 8): susceptibility, IAGP PMID:21702053
- CYP3A5 (cytochrome P450 family 3 subfamily A member 5): susceptibility, IAGP PMID:21702053
- GSTP1 (glutathione S-transferase pi 1): susceptibility, IAGP PMID:17593093
- GSTT1 (glutathione S-transferase theta 1): severity, IAGP PMID:20303013

Further genes annotated to more specific terms (22):
ITPA, ERCC2, HLA-DQB1, DPYD, POLD1, MBL2, MDM2, ABCB1, CSF3, ABCC2, ACE, IL1RN, ERCC6, IL1B, UGT1A1, SLCO1B3, NAT2, FCGR3A, SOD2, IL1A, ERCC1, TP53
